Organism: Homo sapiens
Source: Orphanet rare diseases and associated genes

Associated genes (1):
- MTM1 (myotubularin 1): disease-causing germline mutation(s), PMID:15883335

Disease: Symptomatic form of X-linked centronuclear myopathy in female carriers
A rare centronuclear myopathy characterized by a variable severity of muscle weakness which is typically asymmetric with a limb-girdle pattern. Severity can range from skeletal asymmetry to loss of ambulation. Other manifestations may include respiratory muscle weakness, urinary incontinence, bulbar signs (facial weakness, limitation of extra-ocular movements, ophthalmoparesis, ptosis and dysarthria), or skeletal involvement (kyphoscoliosis, scoliosis, joint hyperlaxity, joint contractures of the lower extremities, foot deformities and hand and/or facial contractures). Many female carriers remain asymptomatic.
Identifier: ORPHA:604680
Parent terms: is a Centronuclear myopathy; is a Qualitative or quantitative defects of myotubularin
